nemaline myopathy 3
Xenopus laevis, Alliance of Genome Resources disease annotations

A nemaline myopathy that has material basis in homozygous, compound heterozygous, or heterozygous mutation in the ACTA1 gene on chromosome 1q42.

Identifier: DOID:0110927
Synonyms: autosomal dominant typical congenital myopathy 2A; congenital myopathy 2A; NEM3; NEM3 MYOPATHY, ACTIN, CONGENITAL, WITH EXCESS OF THIN MYOFILAMENTS,; nemaline myopathy 3, autosomal dominant or recessive; nemaline myopathy caused by mutation in the alpha-actin gene
Parent terms: is a autosomal recessive disease; is a nemaline myopathy
Evidence codes: IEA electronic annotation

Associated genes (2):
- acta1.L (actin, alpha 1, skeletal muscle L homeolog): implicated via orthology, IEA based on ACTA1 (Hsa)
- acta1.S (actin, alpha 1, skeletal muscle S homeolog): implicated via orthology, IEA based on ACTA1 (Hsa)
